galactonate dehydratase activity
Aspergillus nidulans FGSC A4, Gene Ontology annotations

Catalysis of the reaction: D-galactonate = 2-dehydro-3-deoxy-D-galactonate + H2O.

Identifier: GO:0008869
Parent terms: is a hydro-lyase activity
Aspect: molecular function
Evidence codes: IEA electronic annotation

Genes annotated directly (1):
- ANIA_10599 (uncharacterized protein): enables, IEA
